# sodium:sulfate symporter activity

Organism: Macaca mulatta
Source: Gene Ontology annotations
Aspect: molecular function
Evidence codes: IBA biological aspect of ancestor; IEA electronic annotation

Enables the transfer of a solute or solutes from one side of a membrane to the other according to the reaction: sulfate(out) + Na+(out) = sulfate(in) + Na+(in).

Genes annotated directly (1):
- SLC13A1 (solute carrier family 13 member 1): enables, IEA; IBA

Identifier: GO:0015382
Synonyms: sodium:sulphate symporter activity
Parent terms: is a secondary active sulfate transmembrane transporter activity; is a solute:sodium symporter activity
